Gene list: H3K27ac_H9 (part 2 of 2)
Species: Homo sapiens
Database: Harmonizome dataset Roadmap Epigenomics Histone Modification Site Profiles
Set type: histone modification site profile
Association: gene-histone modification site profile associations by modification of histone near gene in cell or tissue
Measurement: histone DNA-binding by ChIP-seq

Genes, continued:
ZNF793, CIP2A, OARD1, ATRX, L3HYPDH, DNAJC7, TCP11L2, GCFC2, TMEM11, RPSA2, NECAP1, FBXO48, SHROOM3, PHF14, TRNT1, DROSHA, ZNF708, SIKE1, TSEN15, MRPS7, TMEM106B, PGBD2, RAD21-AS1, ASL, ZNF878,
RERE, CDK11B, TUFM, MMS22L, MYNN, RSRP1, AAR2, ZNF805, KPNA3, BAG2, MAPKAPK5-AS1, ZNF296, TTC14, RABGAP1L, NEU1, NEK1, PPM1D, CCT6B, DCBLD2, NSRP1, CHAC2, SUB1, RBM7, DCAF8, MRPL33,
TEN1, TTF2, SRRD, RPAP1, PTPN4, KLHDC3, AKAP9, ADAMTS20, MRPL49, ATF6B, DNM1, SUCLA2, PSEN2, PTMA, NME1-NME2, DCP1A, ACBD6, WBP11, NAA30, ZSCAN23, TCOF1, DCTN4, EWSR1, C3orf38, TRMT44,
SLC39A13, ELP3, ARPP19, TCAF1, CD58, ZBTB7B, ZSCAN20, CARD8-AS1, MAP1B, NARS2, ZNF133, ACO2, ARL4A, MTIF2, RAB5A, SRCAP, TCP1, TMX2-CTNND1, PARN, CHD8, EPS8, MIR3652, PFDN1, POP4, ZNF615,
SLC1A6, ORC6, KCNF1, ATP1B1, MPLKIP, CERS5, MIR4453, BCAS2, VAMP2, CLMP, RBBP5, DNAJC3, ZNF880, PTP4A1, PTAR1, SEC23IP, CALR, CUL4A, CENPW, LINC00526, HARBI1, C2orf69, ADIPOR2, PPM1K, GPATCH3,
CAND1, ATP5MC2, ACTL6A, EIF4EBP3, KCTD3, HMGA2, UBE2K, TBL3, PTGR2, COG8, MYL12A, SETD4, COX5A, TRIP12, ARFGEF2, OSTM1, LSM1, PARPBP, BTBD3, POU2F1, CD320, DAZAP2, UBE2D2, MATCAP2, FAM168B,
STAG3L4, C19orf48P, BORCS7, ZMYND12, WIPF2, ISOC1, ABCA7, CS, SMARCB1, TRAPPC10, STOML2, RPL4, SLC25A44, TMEM14C, SCAMP4, SLC12A2, CLPX, CENPBD1P, C2CD3, TMEM69, STAT3, RPS3A, MIR4756, COX18, DPY30,
APEH, ZNF446, LCMT2, MOAP1, PGRMC2, ARIH2OS, USP38, CREM, RUFY1, KAZALD1, SNORD33, ABCB7, RIOK1, TOM1L1, TAB2, IFT70B, KIAA1143, ZC3HC1, PRKRIP1, LARP1B, MIR4665, ZNF808, COQ8A, ZNF333, NAA40,
H2BC8, HPDL, H2BC21, SKP1, TXNL1, ALG10, SLC25A40, ZNF655, TAF13, C5orf34, TARDBP, POLA1, SNX11, PDE5A, HNRNPUL2-BSCL2, APOLD1, ZNF460, TRAPPC2B, INO80E, DIP2A, ADNP2, SMIM8, BRD4, MIR3184, ZNF548,
TADA2A, MRPL34, TMEM256-PLSCR3, FCHO2, P4HA1, SDC1, ATN1, SNRPC, MIR320A, CYB5R3, FGD6, HECTD2, PARVA, ACAD11, LPCAT2, EPRS1, PLK1, FRG1, LMBRD1, SLC25A23, COX7A2, CNST, ZNF140, ZBTB11, RFXANK,
DBF4, PGAP2, CDC14A, ZNF559-ZNF177, UBE3A, CHURC1, SP2, EYA1, RPS6, TLN1, ARF6, SNORD83B, HDAC6, ZNF433, GEMIN8, NPHP3-ACAD11, ST13, ASCC3, METTL14, COPS5, MAP3K9, TDP2, TMUB2, POLR2I, TSLIG2,
HSPBAP1, PSAT1, LATS1, BRAT1, PFKM, UBE4B, PPP6C, COL4A6, RBM22, DLG1, CNBP, TMX4, VMA12, SERINC4, DPH3, SNRNP200, VPS37C, FLVCR1, ABRACL, CD2AP, NCR2, GOSR2, TTLL5, EHD1, RBIS,
DXO, SEC61B, SLC35A3, BIRC2, SETDB2, PAFAH1B2, CLCC1, DENR, MRPL57, BUD13, KIF20B, DDX50, IFITM1, GBA2, GLRX, ATP5PF, ZNF613, EXD1, ZNF839, EBPL, ZNF41, ZNF711, CRYZL1, ZRANB2, KIF18B,
EEF1AKMT3, USP2, SLC2A3, ATG2A, PLOD2, HELB, SMAD2, LOC100129361, AP4B1, VAMP8, PAFAH1B1, RHOT1, MRFAP1L1, EDEM2, ZNF367, FCGRT, INIP, PRDM10, CNTROB, SETX, GPALPP1, PBX1, PAF1, CREBL2, GALNT8,
ALG9, SLC17A5, PJVK, GARRE1, PPP1R8, PTOV1, SUCLG2, PPP2CA, KBTBD2, ACOT7, SMNDC1, TP53, UBE2D3, FBXO15, AARD, MRPS16, EPM2AIP1, BAZ1B, KNTC1, MED19, ZKSCAN8, AIFM1, SP8, ZBTB1, COX7A2L,
NDUFB6, NECAB1, U2SURP, LSM3, FZD2, YARS1, ZNF487, CHMP2B, NUP205, CD244, CTNND1, TMEM267, AGTPBP1, PIAS3, ELP4, ADH5, NUMA1, HSD17B14, NSL1, GET3, EAF1, OSBPL11, TIMM8B, VIPAS39, CFAP298,
N4BP2, SLC35B2, NAA25, CKAP2, H2AC6, WDR4, BNC2, EFHC1, MCTS2, FBXO16, GPX1, LRRC8B, MTCL3, TMEM135, IGSF1, EMB, COX10, METAP1, USP49, FABP6, CASC3, ZFAND5, TATDN3, INTS14, AIDA,
FXR1, TSC1, EIF3J, GCNT2, SNRPB2, SGMS1, MRPS34, ZMYM5, ZCCHC3, SNHG29, RBM26, OXSR1, EEIG1, DEDD2, LSG1, NPHP3-AS1, GATAD2B, TOX4, RPS26, HSPA9, CCDC134, RDH13, SERINC1, DTL, NFIA,
SMARCA5, BRCA2, DDX27, GAB1, SLC38A9, VPS45, RBMXL1, MAPK1IP1L, C1orf174, ST20, RUSC2, SERTAD1, FGFR1OP2, ZNF474, ARMCX1, VAMP1, SLC9B1, HS3ST5, ATE1, ARHGAP19, TIMM50, PRPSAP1, SRSF1, MAG, STARD7,
PLPP5, DCTN5, CLTA, PHRF1, UGDH, CREB3L2, ZNF331, FBXW2, MED13, CCR10, MIR4664, SNORD108, PRKAB2, ZFP91-CNTF, CAPZB, TOP3A, PHLDB3, BIN2, VMA22, DNAJA1, PIP4K2C, ZNF292, CCS, MIR4738, KIAA0408,
RABGAP1, HACL1, RNF6, NCBP1, C1GALT1, RPP40, DONSON, CLDN15, ST7L, STK26, RBBP8, ZNF791, DCAF12, PLEKHM3, SH2B1, ZNF248, ABHD17B, THBS1, NRBP1, ZDHHC20, BLTP2, WARS2, WAC, FAM227B, GLG1,
SLC15A4, PKN2, BOLA3-DT, CDC73, CSKMT, TMT1A, CCDC87, PPP1R35, HACD1, LMAN1, ATL2, TFRC, COL21A1, KDM6A, PAWR, SF1, LOC286190, CETN3, H2BC15, TMED2, RPL39L, ZNF788P, EMC4, ATP6V1D, RNF144B,
TRMT10C, TSNAX, SKA3, SNORD1C, ZNF830, ORMDL1, SPINT2, SART1, MYL6B, LRRTM4, ATP8A1, PPID, ZC3H14, SF3B1, CPSF4, CCN2, C21orf91, DNAJC25-GNG10, MSANTD2, XRCC4, MB21D2, GDI2, PHKB, ARMCX6, SELENOH,
ATRAID, WDR5B, OSBPL1A, COX16, LOC440600, PNRC2, MRM1, RNF133, WDR48, RPS6KA5, CCDC167, GTF3C6, MIR3193, REXO2, FAM169A, NUDC, DNAJA3, RBM23, THG1L, PIH1D2, SERTAD3, NDUFC2, SPATS2L, PRRC2C, PPFIBP1,
CD81, CYP51A1, PNO1, ENOPH1, VEZT, ANKZF1, CSNK2A1, CCDC86, RCBTB2, HMG20A, ATP5MG, VPS37B, NAA38, SAT1, IFT122, SNORD48, SENP6, EIF1B, PPM1B, NRDC, NUFIP2, STIM1, MTMR7, PRDM10-DT, CDC5L,
LOC100131564, TSG101, NFX1, C9orf153, PTK2B, RIC8B, GSTCD, RFFL, ADAT2, ACSL4, ZNF549, DNAJC9-AS1, EEF1D, GLT8D1, RRM1, DHX8, RRP1, HEXA-AS1, TBCK, ADO, AP3S2, AKAP10, NDUFS1, SUPV3L1, DBNDD1,
CDCA7, GBE1, HSPA14, ZNF260, NAT9, ZNF207, NFKBIZ, SIPA1L3, ZNF675, DBN1, LCA5L, STYXL1, BTF3, MTX3, STRN3, HP1BP3, MORN2, KLHL27, DARS1, FRYL, NUP35, DERL1, OPN3, ADAMTS10, CCT6A,
MVK, DNAAF10, NUDT5, VEZF1, AMBP, RBM48, C18orf32, ZNF547, TIGD6, CSDE1, POLR3D, RPAIN, ZNF750, TMEM39B, HNRNPH1, DHCR24, MCM4, RSPH4A, RNF138, ZNF776, OSTF1, PIKFYVE, TRPC1, YEATS2, CDKL2,
MARCHF7, RPS13, ERCC3, CAP2, PQBP1, SMC4, ARFIP1, HNMT, MINDY2, RNASEK-C17orf49, ZNF202, ESCO1, BCL2L12, RTRAF, EEF1B2, SNRNP70, ATP2A2, ZNF410, YWHAE, SF3A2, SAV1, NSUN7, ACAA1, NME1, MED11,
KHDC4, YBEY, RHBDD2, STAM2, SHPK, EIF2S1, SGK2, DVL3, MPHOSPH10, NBR2, ANAPC13, WWTR1-AS1, ATP5MC1, SBF2, SNORD116-12, TRAM1, POFUT4, NFAT5, ZNF252P-AS1, HIGD2B, EMC1, MORC3, LIG3, ADK, ACVR2B,
SUMF1, GLTP, NRXN1, PPP2R1A, STX5, MIR611, SNORA21, SERP1, MYH10, TPT1, VPS4B, SF3A1, ADPRM, METTL3, LOC283299, GOLGA4, PLEKHA8P1, DNAL1, JPX, MRRF, DNAJC27-AS1, TFPI, GTF2E2, ACY1, MORN4,
ASB7, SNX14, SETDB1, TMED5, ATG5, PEX39, YWHAG, SMIM19, C1QTNF6, IMPACT, DYRK1B, TCP11L1, RNF135, TNPO3, INTS2, CBY1, NDUFB5, NDUFC2-KCTD14, PPCS, SPAST, ZNF763, CFL1P1, DDX42, PCCB, WDCP,
SMG6, PDCD4, VMP1, EIF5, RASA2, PPME1, ZC3HAV1, GMCL1, DNAJB14, ZC2HC1C, DCLRE1A, USP53, TCAIM, DEK, LOC100289361, RAB5C, SQLE, TMEM87A, INTS5, FASTKD2, TRIM28, RAB3A, TOMM20, EXT1, SNORD59A,
SLC31A1, MAD2L1BP, POLR1F, KLHDC7A, FAU, SOCS5, NHLRC2, FANCD2, CRMP1, NSMAF, VPS26C, IP6K1, CDR2L, CNOT1, NDUFAF6, CDIPT, ZNF138, OXA1L, PAPOLG, FAM162A, UBR4, ANKMY2, SNORA70, MIR153-1, LUC7L3,
C8G, SS18, RNF111, BLTP3A, ZNHIT6, HIF1AN, ACACA, TMCO6, SLC71A1, LZTS3, TOPORS, CENPH, B3GALT4, SPTY2D1, ARL5B, SCLT1, SIN3A, SND1, PDP1, GTF2F1, U2AF1, DNAI7, DMBX1, SWSAP1, CFDP1,
FAM13B, TAOK1, FBXL13, SEC24A, NUDT15, CDCA8, CLN6, DTWD1, LYSMD3, ZNF652, TIMM17B, LOC81691, ACSBG1, ZNF252P, AGPAT4, SLC6A6, ZNF425, DCAF16, S1PR3, NEDD8-MDP1, HNRNPA0, SNRPE, MTHFD1L, DNAJC19, KSR2,
DEAF1, MIR4470, ATPAF1, KRTCAP3, AP2B1, TSPYL1, C9orf43, KMT2E, U2AF1L4, IFT88, SNORD58B, CNNM2, SORT1, SDHD, DHX9, BAMBI, LINC00336, MND1, LOC100507053, FAM234A, TMEM87B, BRF2, FAF2, CSPP1, C15orf61,
LOC100130691, PEX11G, VPS13B, B9D1, HERC4, VRK2, CREB3L4, WDR62, LYRM4, RBX1, TGOLN2, CIMIP1, KLHL21, CHEK1, OST4, MIF, CHST4, INVS, RPS27L, NUP42, TNFSF13, MCM7, CCDC18, TP53RK, AS3MT,
RABGGTA, TRMT2A, FBXO33, METTL1, TNKS, TAGLN, TMEM259, TTC1, CCDC28B, CMC2, NPM3, MTCH2, DSTYK, ZCRB1, NDUFC1, ZBTB6, RANBP2, CTNS, RNF7, RARS2, QTRT2, RPS25, SWAP70, RAB11FIP2, DBF4B,
HPD, PDHX, EXOC7, RBM3, COX15, MAMDC2, SNF8, NIP7, CAPZA1, ATPSCKMT, PPP4R3A, TMEM143, ZBED5, CD300A, COIL, FIZ1, F11R, FHIP1A, PIGV, OXNAD1, KIAA1549L, MTARC2, NFAM1, SMIM15, COMMD10,
FMC1, UNC50, MORF4L2, TMEM165, PRORP, XRCC2, NOSIP, IER3, TMEM33, SFT2D3, GSPT2, DYNC2I2, TMEM208, KICS2, NDUFS4, ZNF418, ZNF497, SNORD44, MRPL17, CALM2, CEP57, SUMF2, TFCP2, MIR4515, MTMR4,
EXPH5, CREBZF, RAD51, MDH1, TRIP11, IMP4, IRF2BP2, CEP41, CDC25C, DNAAF8, CNN3, SNW1, ERCC1, MEIG1, MYEF2, DIAPH3, IDH1, TOM1, MTF2, LAMC2, ZNF682, PTCD3, PTPRK, MRPL12, MDP1,
BYSL, COTL1, SLC20A2, ARFGAP2, GLCE, PSMB7, TCEANC, ZMYM1, ZNF566, ERV3-1, LYL1, SCAMP1, TARS1, SNORA3A, MANEA, WDR18, WDR33, TAF12, ATG2B, CPPED1, EMSY, ZSCAN31, CCDC71L, ZNF766, DNAJC11,
AP3D1, UBTF, SELENOF, ELP2, PCNX4, M6PR, TXLNG, CD55, PKIB, LOC100288842, SLC6A9, HSP90B1, ZFAND4, SAMTOR, YTHDC1, LRRC46, HCG25, SIPA1, DPAGT1, MTHFD1, SYNJ2, AARSD1, STX18, DNAJC13, TM9SF1,
SEC22A, GABARAPL1, RAI14, TIMELESS, EEF1G, COQ9, UFD1, CARS2, ARL1, AZIN1, TWF1, ZCCHC4, PGAP4, EIF2B5, BCL2L2, DEPDC1B, HADHB, ERI2, ERLIN1, TYMSOS, TMEM219, WDR87, ZMYM6, SRP54, RPP38,
CCDC40, VPS18, LINC00574, NHLRC3, PRSS35, TRUB2, JAG1, IGBP1, CLTC, CASP8AP2, SPATA24, GALNTL6, AP3B1, MYDGF, FAM111A, SRSF11, DDR2, STRIP2, EEF1AKMT1, CA13, GTF3C2, TM4SF18, SART3, TIMM44, WSB1,
MPZL3, ARIH1, RFX5, GOLM2, PADI4, XRN1, ALG5, ARHGAP5, ANKRD50, AKAP11, FNIP1, PTPN23, VPS13A, LYSMD1, ABHD5, COMMD9, ESF1, BCL2L2-PABPN1, NSD1, LRRC58, SEC11A, PPP1R14D, IPO9, ZNF749, MGST3,
POLR3B, KANSL2, TYK2, LOC100507373, QPCTL, FMR1, PCDHAC1, THAP2, CNOT8, GGA1, BAG4, LRRC42, TPR, MRPS12, SYT13, NEK4, DIS3, BBS10, H2AZ1, H2AC11, MEA1, MAD2L1, MED31, KIF5B, PIGB,
PIBF1, ARMH1, CYP4V2, CDC42SE2, RSAD1, TMEM230, BLZF1, C11orf65, CNP, COA4, OPA1, PPDPF, HIKESHI, ANP32E, BRIP1, MEMO1, RBMS1, SEC31A, FBXW5, METTL21A, TRPM7, MAGI3, HACD2, ALG8, HOMER1,
MRPS30, PDE7A, CEP68, SNORD58A, MIR4521, ZMPSTE24, NUDT4, FHIT, ZNF792, NRDE2, NUP88, PTDSS1, RO60, DUS4L, GAR1, UBP1, CNPY1, H2BC7, PSMB5, HARS2, SNX2, PCNA, DEDD, SUGCT, UQCRB,
GDPD1, RBM15, BRAF, CTBP2, QTMAN, SEC24D, UBL7, KLHL42, H1-4, MIR4258, ZNF414, HSD17B7, GTPBP2, ZNF771, CDC50A, MIR4754, PSMG4, NUP107, SNORD34, TSNAX-DISC1, TMED1, COQ3, HSPA13, CDK19, ZNF641,
VPS35L, PHF19, OPHN1, HELLS, RAB34, LRIG1, UBAC2-AS1, HTR3A, PPIL3, DPP8, CFAP141, HNRNPH2, RPS27, TOP1MT, TNRC6B, ZNF428, GLOD4, PSMD7, INTS13, THAP5, IKBIP, KBTBD7, ZNF397, GID8, LDHB,
CALCRL, NSUN3, DHX57, SMYD4, DNAJB9, SRSF7, SKAP1, CENPQ, SH3GLB1, ZFP69B, ANAPC15, EPC1, DCAKD, HJURP, LINC00265, ZNF85, MNMIP1, DSG2, TPM4, LOC100379224, TCF25, PEX19, ZC3H13, MYO1B, CEP57L1,
LOC100506178, CANX, CKS2, ZNF689, DNAJC18, CCNK, RAD52, COG7, INTS12, MAGOHB, C7orf25, MADD, CDC27, C1orf94, MAPK6, PTPN14, AFG3L1P, HS2ST1, MYO6, SLC25A45, PTGES, CALCOCO1, TCEANC2, TPGS1, ZNF267,
AHI1, COQ8B, RMP64, GNA13, ATP1B3, PRCC, ZNF141, C12orf60, PRMT2, UBLCP1, WDFY3-AS2, ZNF33B, NDUFAF4, FAM117B, SARS2, PCGF1, KIN, PPP2R2A, JUND, LINC00612, UTP18, AMT, ECI1, H2BC12, ZSCAN30,
BLOC1S6, PRELID1, ACBD5, MIR3656, S100A4, ZNF490, CDNF, PNN, PTGES2, SLC39A14, MANBA, BTBD1, PTPN13, POMGNT1, MIMS1, HIRIP3, TIAL1, SNRPD2, CDKN2AIP, RPL37A, LAMTOR3, UBE2Z, SRP72, TRAPPC2, MRPL27,
NOB1, JAKMIP2, PDAP1, DNAJB1, CIRBP, BZW1, BTD, GPM6B, TRPM3, OTX1, MIR4523, TRMT11, ZNF542P, DNAJC25, CCT2, LYPD3, KIF11, ERGIC2, RSPH14, CHM, COP1, MRPS23, TRIM6-TRIM34, AXIN2, SUPT7L,
CCSER2, ANKHD1, CCDC24, JMJD6, HSPH1, HSPE1, YLPM1, ZC2HC1A, HAS2, WDR55, SUPT3H, SIGMAR1, DDX5, SUV39H2, OSBPL9, CASD1, ADNP, LOC100132356, IRF2, USP22, THAP1, FAM120B, NUDCD2, ATF2, CAB39L,
ANKRD49, SNX16, GLRA3, FAF1, RAP2B, NDUFS5, MMADHC, EIF4H, DHX36, HACL2, BIRC6, CDR2, GJC1, SSU72, COXFA4, MORF4L1, AKIRIN1, RANGAP1, KIF27, NDUFA5, SACM1L, CCNC, ISCU, EXOSC10, YY1,
AP5M1, SPATA2, RNF167, KBTBD4, ISG15, METTL17, ZC3H10, MED20, RNF20, S100A13, ATP5PO, ZNF626, SAFB, TRIM5, ORC2, UBE2T, TMEM109, KCTD13, OSBPL8, USP13, USP6NL, ZFYVE16, HDX, UGGT1, ASXL2,
RPL37, COA5, CNPY2, TUT4, ELMO2, RLIM, SRBD1, DUSP12, ZNF135, TMEM168, FAM216A, TIMCC, TMF1, UCHL5, ESPN, SWT1, ATG4C, KCTD7, ADSL, MIR4707, LRRCC1, MIR92B, PMF1, TIGAR, METTL27,
HIGD1A, SUGT1, BEND6, FUBP1, MIR421, FLAD1, CCT8, GEN1, RPP30, EME2, PALB2, NUSAP1, WDR75, ANAPC7, ZC3H8, TAF8, OTUD6B, CDC20, SCRN3, WDR49, MTFR1L, OSGIN2, MKLN1, ASF1A, ARL2-SNX15,
CDK17, SYAP1, SAYSD1, PMS2, MCCC1, PURG, ALG3, TRMT6, UBE2W, NDUFB3, DMXL2, GGT7, UIMC1, PCLO, PTRH2, KCTD9, LUZP1, MAPKAPK5, DIMT1, ANKHD1-EIF4EBP3, NEU3, NOP10, EIF4G2, ANKRD31, MRPL54,
POLR1A, FSBP, ACTR5, SEC16A, SNORA57, TMEM37, ZNF429, SNORD77, RPPH1, GPATCH2, LYSET, DHX38, CRYZ, LOC100507564, ZNF300, GPR63, KNOP1, ROBO3, UBE2I, MIR125B1, ZNF644, RASGRF2, C6orf52, MIR1915, DMAC2,
FBXO5, SMARCAD1, ATM, PIK3IP1, CGGBP1, RPL9, SNX25, CBX3, ANKIB1, DHTKD1, KLHDC2, CCKBR, KCTD20, PATL1, LOC100507462, PTBP2, PLEKHA5, SASS6, SAFB2, TPK1, NDUFA1, RBM6, MCEE, COPB2, H3C4,
NUF2, METTL13, ZNF493, SNORD86, TM7SF3, USF3, MIR484, CDC26, MIR371A, TMEM144, DUT, LDLR, MRPL10, TAF1A, CENPU, CHCHD1, ADD3, TGS1, SNORD12B, ACOX3, NIPSNAP1, RIOK3, TMEM256, RPL30, SCLY,
SNRPB, ARHGAP1, NR2C2, ARPC5, FBXL3, NUP62, LOC100131691, PRMT3, ZNF154, ATXN2L, ARPC1A, CTH, SCNM1, HMMR, MAGOH, DHX15, CCDC43, RCOR3, ATG13, TRAM2, IFNAR1, SELENOK, DDX21, MAP3K7, MDS2,
ERP44, MRPL13, SLC16A5, CPLANE2, NPHP3, SMARCC1, CUL2, AMD1, SNX27, IPO13, ROCK2, ZNF672, DDOST, RAP2C, SLC33A1, POLR3F, CYTH2, RPS8
